Organism: Bos taurus
Source: Gene Ontology annotations
Aspect: molecular function
Evidence codes: IBA biological aspect of ancestor

Genes annotated directly (1):
- ABCC1 (ATP binding cassette subfamily C member 1): enables, IBA

Further genes annotated to more specific terms (139):
SLC13A2 SLC26A10 SLC38A3 SLC16A13 SLC27A2 SLC17A7 SLC43A1 SLC5A12 SLC26A5 SLC13A5 SLC7A1 SLC7A11 CTNS SLC6A13 SLC7A6 SLC7A8 GRIK4 SLC10A3 SLC6A15 GRIA2 MFSD12 GRIN2A GRIK3 ABCD2 SLC1A1
SLCO1C1 SLC32A1 SLC10A6 SLC17A5 GRIN2C GRIN3A SLC38A11 SLC2A1 SLC26A8 SLC7A14 SLC22A9 SLC25A38 SLC16A9 SLC38A2 SLC25A44 SLC25A45 SLC6A20 SLC1A7 SLC25A1 GRIA4 SLC26A4 SLC16A8 SLC26A3 SLC6A8 SLC6A1
SLC16A7 SLC27A1 MPC1L SLC23A2 ABCD4 SLC25A26 SLC38A7 SLC16A1 SLC1A5 SLC43A2 SLC25A12 ABCD3 SLC22A7 SLC36A1 SLC25A13 SLC47A1 SLC36A4 SFXN3 SLC16A3 GRIN1 SLC5A6 SLC6A9 SLC46A1 MPC1 GRIK5
SLC10A2 ABCC2 LOC525820 SLC25A35 MGC138914 SFXN1 SLC38A10 SLC17A6 ABCB11 SLC38A1 SLC25A11 SLC26A2 SLC51B LOC540841 GRIN2D SLC51A SLC25A15 GRID2 SLC35D1 MFSD2A SLC3A1 SLC6A12 SLC7A3 SLC7A9 LOC504861
GRIN3B TMEM44 SLC19A1 SLC22A6 SLC6A17 SLC66A1 SLC6A11 SLC26A7 LOC509911 SLC25A29 MPC2 GRIA1 GRIA3 SLC15A4 SLC16A6 SLC38A9 ABCG2 SLC25A22 FABP5 ABCD1 SLC22A2 SLC7A2 SLC16A12 SLC38A8 SLC38A6
UCP2 SLC1A3 SLC38A5 SLC36A2 SLC43A3 FABP4 SLC6A6 SLC1A4 SLC25A10 SLC6A5 SLC16A5 LOC506670 ABCC11 GRIN2B

GO term: carboxylic acid transmembrane transporter activity
Enables the transfer of carboxylic acids from one side of a membrane to the other. Carboxylic acids are organic acids containing one or more carboxyl (COOH) groups or anions (COO-).
Identifier: GO:0046943
Parent terms: is a transmembrane transporter activity
Child terms with annotated genes: sulfur amino acid transmembrane transporter activity (8); beta-alanine transmembrane transporter activity (1); proline:proton symporter activity (2); proline:sodium symporter activity (4); dicarboxylic acid transmembrane transporter activity (46); UDP-glucuronate transmembrane transporter activity (1); monocarboxylic acid transmembrane transporter activity (35); L-ascorbate:sodium symporter activity (1); bile acid transmembrane transporter activity (9); tricarboxylic acid transmembrane transporter activity (3); aromatic amino acid transmembrane transporter activity (7); L-amino acid transmembrane transporter activity (52); gamma-aminobutyric acid transmembrane transporter activity (8); glycine transmembrane transporter activity (9); L-ascorbic acid transmembrane transporter activity (1); secondary active monocarboxylate transmembrane transporter activity (14); branched-chain amino acid transmembrane transporter activity (5); alanine transmembrane transporter activity (10); ATPase-coupled carboxylic acid transmembrane transporter activity (2); D-amino acid transmembrane transporter activity (1); arginine:ornithine antiporter activity (1); S-adenosyl-L-methionine:S-adenosyl-L-homocysteine antiporter activity (1)
